GO term: triacylglycerol lipase activity
Species: Homo sapiens
Database: Gene Ontology annotations
Description: Catalysis of the reaction: a triacylglycerol + H2O = a diacylglycerol + a fatty acid + H+.
Identifier: GO:0004806
Synonyms: TAG activity; triglyceride lipase activity
Parent terms: is a lipase activity; is a carboxylic ester hydrolase activity
Child terms with annotated genes: lipoprotein lipase activity (13)
Aspect: molecular function
Evidence codes: EXP inferred from experiment; IBA biological aspect of ancestor; IDA direct assay; IEA electronic annotation; IMP mutant phenotype; ISS sequence or structural similarity; NAS non-traceable author statement; TAS traceable author statement

Genes annotated directly (17):
- ABHD2 (abhydrolase domain containing 2, acylglycerol lipase): enables, EXP PMID:27247428; IEA
- CEL (carboxyl ester lipase): enables, NAS PMID:2265692; EXP PMID:8471055; IEA; IBA
- DAGLB (diacylglycerol lipase beta): enables, IEA; ISS; IBA; ISS PMID:31991095
- DDHD2 (DDHD domain containing 2): enables, EXP PMID:29278326; EXP PMID:37832604; IEA; IBA
- LIPC (lipase C, hepatic type): enables, IDA PMID:12032167; IDA PMID:182536; IDA PMID:26193433; IDA PMID:2839510; 3 more
- LIPE (lipase E, hormone sensitive type): enables, IDA PMID:15716583; IDA PMID:15955102; EXP PMID:19800417; IBA; 1 more
- LIPF (lipase F, gastric type): enables, IDA PMID:10358049; IDA PMID:2243091; TAS PMID:3304425; IEA; 1 more
- LIPG (lipase G, endothelial type): enables, EXP PMID:10192396; EXP PMID:10318835; IDA PMID:12032167; IEA
- LPL (lipoprotein lipase): enables, EXP PMID:11342582; EXP PMID:11893776; IDA PMID:12032167; IDA PMID:12573449; 11 more
- PLB1 (phospholipase B1): enables, IEA; ISS
- PNLIP (pancreatic lipase): enables, EXP PMID:10769148; TAS PMID:1783385; IEA; ISS
- PNLIPRP1 (pancreatic lipase related protein 1): enables, TAS PMID:1379598
- PNLIPRP2 (pancreatic lipase related protein 2 (gene/pseudogene)): enables, TAS PMID:1379598; IDA PMID:15287741; IDA PMID:17401110; EXP PMID:18702514; 6 more
- PNPLA2 (patatin like domain 2, triacylglycerol lipase): enables, IDA PMID:15364929; IDA PMID:15550674; IDA PMID:16150821; IMP PMID:16239926; 7 more
- PNPLA3 (patatin like domain 3, 1-acylglycerol-3-phosphate O-acyltransferase): enables, IDA PMID:15364929; IDA PMID:20034933; EXP PMID:21878620; IDA (has input triolein) PMID:22560221; 3 more
- PNPLA4 (patatin like domain 4, phospholipase and triacylglycerol lipase): enables, EXP PMID:15364929; IDA PMID:15364929; IDA PMID:16150821; EXP PMID:17603008; 3 more
- PNPLA5 (patatin like domain 5, triacylglycerol lipase): enables, EXP PMID:16150821; EXP PMID:17603008; IEA; IBA

Genes annotated directly: enables, IEA (4):
PNLIPRP3, DGAT1, LIPA, LIPN

Shown not to apply (1):
- ABHD5 (abhydrolase domain containing 5, lysophosphatidic acid acyltransferase): enables, ISS

Further genes annotated to more specific terms (3):
- DAGLA (diacylglycerol lipase alpha)
- LIPK (lipase family member K)
- LIPM (lipase family member M)
